regulation of alternative mRNA splicing, via spliceosome
Danio rerio, ZFIN single-gene phenotypes, by affected structure or process

Any process that modulates the frequency, rate or extent of alternative splicing of nuclear mRNAs.

Identifier: GO:0000381
Synonyms: regulation of alternative nuclear mRNA splicing, via spliceosome
Parent terms: is a regulation of mRNA splicing, via spliceosome
Regulates: regulates alternative mRNA splicing, via spliceosome
Aspect: biological process

Genes whose perturbation gives this phenotype (4):
- prpf31 (PRP31 pre-mRNA processing factor 31 homolog (yeast)): (disrupted) prpf31<hzu12/hzu12> ZDB-PUB-210123-13
- scarna1: (disrupted) AB + MO1-scarna1 ZDB-PUB-150429-4
- sfpq (splicing factor proline/glutamine-rich): (process quality) sfpq<kg41/kg41> ZDB-PUB-210413-2
- snrpc (small nuclear ribonucleoprotein polypeptide C): (disrupted) snrpc<hi1371Tg/hi1371Tg> ZDB-PUB-110511-10
